Leber congenital amaurosis ORPHA:65
Homo sapiens, Enrichr library Orphanet Augmented 2021

Set type: genes associated with a disease
Resource: http://www.orphadata.org/

Genes (121):
ADAM32, AGO3, AIPL1, AKAP9, ANKRD26, ANKRD36, ASB3, ASTN2, BAZ2B, BDP1, BRWD1, CC2D2A, CCDC122, CCDC144A, CCDC148, CCDC169, CCDC171, CEP290, CEP295, CFAP69, CHD9, CLASP2, CLHC1, CNGB1, CRB1,
CRX, DCDC1, DNAL1, DOCK7, EFCAB6, EFHC1, EYS, FAM161A, FAM227A, FAM228B, FBXL2, FBXO15, FBXO22, FER, FSIP2, FTO, GDF6, GPALPP1, GPATCH2, GPATCH2L, GPR137C, GRM6, GUCY2D, HACE1, ICA1L,
IFT140, IFT81, IMPDH1, IMPG2, INTU, IQCB1, IRAK1BP1, KCNJ13, KIAA1328, KIF27, KPNA5, LCA5, LRAT, LRIG2, MAB21L3, MCF2L2, MIPOL1, MYO9A, NAA25, NMNAT1, NOPCHAP1, ODF2L, ORC4, PCDHA4, PCNX4,
PCYT1A, PDC, PDE6A, PGM5P2, PHIP, PUS7L, RD3, RDH12, RGR, RO60, RPAP2, RPE65, RPGRIP1, RPGRIP1L, RUFY2, SAG, SANBR, SCAI, SHPRH, SPATA17, SPATA7, SREK1, STXBP4, TAOK1, TBC1D32,
TEX9, TIGD1, TMEM67, TULP1, TYW5, UBN2, USP33, USP45, USP8, WDPCP, ZC3H14, ZNF19, ZNF268, ZNF326, ZNF451, ZNF483, ZNF519, ZNF562, ZNF638, ZNF713, ZNF891
